retinitis pigmentosa 98
Drosophila melanogaster, Alliance of Genome Resources disease annotations

A retinitis pigmentosa characterized by onset of night blindness in early childhood, with gradual loss of peripheral vision and later of central vision that has material basis in homozygous or compound heterozygous mutation in the TMEM216 gene on chromosome 11q12.

Identifier: DOID:0061109
Synonyms: RP98
Parent terms: is a autosomal recessive disease; is a retinitis pigmentosa
Evidence codes: IEA electronic annotation

Associated genes (2):
- CG11760 (uncharacterized protein): implicated via orthology, IEA based on TMEM216 (Hsa)
- TMEM216 (Transmembrane protein 216): implicated via orthology, IEA based on TMEM216 (Hsa)
